Organism: Homo sapiens
Source: MSigDB 2026.2.Hs, GO biological process

Members (6):
- CDH23 (cadherin related 23)
- CLRN1 (clarin 1)
- MYO7A (myosin VIIA)
- PCDH15 (protocadherin related 15)
- USH1C (USH1 protein network component harmonin)
- USH1G (USH1 protein network component sans)

Set: GOBP_EQUILIBRIOCEPTION
equilibrioception
Exact source: GO:0050957
